# hsa-miR-486-5p

Organism: Homo sapiens
Source: Harmonizome dataset TargetScan Predicted Conserved microRNA Targets
Set type: microRNA
Association: target gene-microRNA associations predicted using conserved miRNA seed sequences
Measurement: association by computational motif search

Genes (154):
AFF3, COL6A6, ST6GALNAC6, TWF1, RFFL, CCDC85C, SRSF3, ARID4B, HAT1, TENM2, TRAPPC6B, PTEN, GABRB3, CSPG5, ARMC8, TOB1, ZNRF2, DOCK3, GPR153, OLFM4, DCBLD2, PLAGL2, FOXO1, EPHA3, CTDSPL2,
TRHDE, NFE2L1, BAHCC1, TANC1, GPX8, SLC4A8, RASSF3, UNC5C, SNRPD1, TXLNG, ABHD17B, FAT3, EPB41L1, GRHL2, COPS7B, ZNF740, MARK1, CNKSR2, C1orf21, SP5, TTC28, CELF2, SLC12A5, CIT, ATXN7L3,
PIK3R1, NR2C2, DNAJC21, PRRC2C, SMAD2, ARHGAP44, MYLK2, ZC3HAV1, REV1, NCOA6, SEMA3A, SORCS1, PIM1, LINC03122, IRX5, MRTFA, BCORL1, SMOC1, TSC22D2, FLRT2, TENM1, STK4, MAML3, CXCR5, ELAVL2,
WIPF3, PTPN12, DCC, FBN1, CDK4, ABHD17A, POU2F1, PELI2, DKK2, CLDN10, TBX2, RAPGEFL1, SMARCD2, H3-3B, MTMR9, KCNQ3, CNTD1, GAB2, SIAH1, ASB4, ARID1A, PRKD3, PDE4A, NAA15, RAB11FIP4,
GRIA2, FGF9, NFYA, KLHDC10, TBC1D22B, DTNA, B3GNT9, PSD, MLLT1, PHC3, TNFAIP8L2-SCNM1, STK35, SCNM1, TMEM178B, CEP350, NKX2-3, SOX12, ARHGAP5, AAK1, GOLGA3, TMOD1, CAPRIN1, BCLAF3, IGF1, GXYLT1,
DNAJB1, DYRK1A, CTDSPL, MIDEAS, DENND2B, RBM12, BCL11B, SLAIN2, SPAST, NR3C1, SRSF1, PHIP, ZNF507, MARCHF4, LMLN, NFAT5, NRK, RNF125, TBL1X, SRF, CLIP3, CCSER2, TET3, SPATS2L, GRIN3A,
MID1, SLC4A7, CCNT2, SHB

Link: http://www.targetscan.org/cgi-bin/targetscan/vert_70/targetscan.cgi?mirg=hsa-miR-486-5p
